Sce (Sex combs extra)
Drosophila melanogaster, TransmiR v3, ChIP-seq

Level 1: binding at a predicted promoter (91):
- dme-mir-308
- dme-mir-306
- dme-bantam
- dme-mir-4943
- dme-mir-9374
- dme-mir-4944
- dme-mir-4946
- dme-mir-4949
- dme-mir-4958
- dme-mir-11
- dme-mir-2491
- dme-mir-2a-1
- dme-mir-999
- dme-mir-9371
- dme-mir-9378
- dme-mir-4957
- dme-mir-278
- dme-mir-274
- dme-mir-190
- dme-mir-9384
- dme-mir-307a
- dme-mir-4951
- dme-mir-315
- dme-mir-998
- dme-mir-284
- dme-mir-2b-2
- dme-mir-92b
- dme-mir-281-1
- dme-mir-283
- dme-mir-4978
- dme-mir-31b
- dme-mir-4954
- dme-mir-7
- dme-mir-9a
- dme-mir-4975
- dme-mir-33
- dme-mir-4940
- dme-mir-4969
- dme-mir-9377
- dme-mir-79
- dme-mir-4955
- dme-mir-iab-8
- dme-mir-9b
- dme-mir-967
- dme-mir-965
- dme-mir-2500
- dme-mir-4953
- dme-mir-1001
- dme-mir-281-2
- dme-mir-124
- dme-mir-317
- dme-mir-10404
- dme-mir-4968
- dme-mir-92a
- dme-mir-4973
- dme-mir-2493
- dme-mir-1003
- dme-mir-987
- dme-mir-4947
- dme-mir-305
- dme-mir-4964
- dme-mir-304
- dme-mir-4962
- dme-mir-2489
- dme-mir-2282
- dme-mir-8
- dme-mir-14
- dme-mir-10
- dme-mir-iab-4
- dme-mir-4967
- dme-mir-282
- dme-mir-4941
- dme-mir-996
- dme-mir-986
- dme-mir-1013
- dme-mir-277
- dme-mir-9370
- dme-mir-9388
- dme-mir-279
- dme-mir-2a-2
- dme-mir-9c
- dme-mir-4972
- dme-mir-275
- dme-mir-34
- dme-mir-276a
- dme-mir-12
- dme-mir-9379
- dme-mir-4913
- dme-mir-1005
- dme-mir-9373
- dme-mir-4914
